# PMC9061815-41422 2022 635 MOESM8 ESM.pdf-8-ASCL1 ASCL1

Organism: Homo sapiens
Source: Enrichr library Rummagene transcription factors
Set type: gene sets mined from supplementary tables of open-access papers
Resource: https://rummagene.com/

Genes (62):
- ANAPC11 (anaphase promoting complex subunit 11)
- BBX (BBX high mobility group box domain containing)
- CD63 (CD63 molecule)
- CD82 (CD82 molecule)
- CENPL (centromere protein L)
- CMTM6 (CKLF like MARVEL transmembrane domain containing 6)
- CNN3 (calponin 3)
- DCTPP1 (dCTP pyrophosphatase 1)
- DPM3 (dolichyl-phosphate mannosyltransferase subunit 3, regulatory)
- DRC8 (dynein regulatory complex subunit 8)
- ENY2 (ENY2 transcription and export complex 2 subunit)
- EZR (ezrin)
- FABP5 (fatty acid binding protein 5)
- FABP5P3 (fatty acid binding protein 5 pseudogene 3)
- FGFR3 (fibroblast growth factor receptor 3)
- GPSM2 (G protein signaling modulator 2)
- GSTO1 (glutathione S-transferase omega 1)
- GSX2 (GS homeobox 2)
- H2AC4 (H2A clustered histone 4)
- H2AC8 (H2A clustered histone 8)
- HNRNPD (heterogeneous nuclear ribonucleoprotein D)
- HNRNPF (heterogeneous nuclear ribonucleoprotein F)
- INTU (inturned planar cell polarity protein)
- LIG1 (DNA ligase 1)
- LIMS1 (LIM zinc finger domain containing 1)
- LMNB2 (lamin B2)
- LMO1 (LIM domain only 1)
- MFAP2 (microfibril associated protein 2)
- MID1 (midline 1)
- MRPL11 (mitochondrial ribosomal protein L11)
- MRPL51 (mitochondrial ribosomal protein L51)
- MZT2A (mitotic spindle organizing protein 2A)
- MZT2B (mitotic spindle organizing protein 2B)
- NDE1 (nudE neurodevelopment protein 1)
- NENF (neudesin neurotrophic factor)
- OSTC (oligosaccharyltransferase complex non-catalytic subunit)
- PEA15 (proliferation and apoptosis adaptor protein 15)
- PEX2 (peroxisomal biogenesis factor 2)
- PLIN2 (perilipin 2)
- PSME1 (proteasome activator subunit 1)
- PTGES3 (prostaglandin E synthase 3)
- RAD21 (RAD21 cohesin complex component)
- RBMX (RNA binding motif protein X-linked)
- RFC5 (replication factor C subunit 5)
- RPA2 (replication protein A2)
- RPL23A (ribosomal protein L23a)
- SACK1D (scaffolding CK1 anchoring protein D)
- SAE1 (SUMO1 activating enzyme subunit 1)
- SEMA5A (semaphorin 5A)
- SNRPD3 (small nuclear ribonucleoprotein D3 polypeptide)
- SPTSSA (serine palmitoyltransferase small subunit A)
- SRSF7 (serine and arginine rich splicing factor 7)
- SSB (small RNA binding exonuclease protection factor La)
- TCIM (transcriptional and immune response regulator)
- TEAD2 (TEA domain transcription factor 2)
- TGIF2 (TGFB induced factor homeobox 2)
- TMEM14B (transmembrane protein 14B)
- TMEM14C (transmembrane protein 14C)
- TMEM14DP (transmembrane protein 14D, pseudogene)
- TMEM14EP (transmembrane protein 14E, pseudogene)
- TSPAN6 (tetraspanin 6)
- ZEB1 (zinc finger E-box binding homeobox 1)

Study: PMC9061815
